Organism: Danio rerio
Source: Gene Ontology annotations
Aspect: cellular component
Evidence codes: IBA biological aspect of ancestor

Genes annotated directly (3):
- topbp1 (DNA topoisomerase II binding protein 1): part of, IBA
- bard1 (BRCA1 associated RING domain 1): part of, IBA
- si:dkey-74k8.4 (si:dkey-74k8.4): part of, IBA

GO term: BRCA1-B complex
A protein complex that contains the BRCA1-BARD1 heterodimer, BACH1 and TopBP1, and binds to DNA during S phase at DNA damage sites.
Identifier: GO:0070532
Parent terms: is a nuclear protein-containing complex
